OR51A4 (Homo sapiens): relations recorded in curated interaction databases

OR51A4 interacts with RNF123 (BioGRID) [PMID 29676528].